Human parechovirus 8 VP0
Homo sapiens, Enrichr library Virus-Host PPI P-HIPSTer 2020

Set type: human proteins that interact, or are predicted to interact, with a virus or viral protein
Resource: http://phipster.org/

Genes (28):
- ARF6 (ARF GTPase 6)
- CD8A (CD8 subunit alpha)
- HLA-DMA (major histocompatibility complex, class II, DM alpha)
- SFN (stratifin)
- ESR1 (estrogen receptor 1)
- NPM1 (nucleophosmin 1)
- GRB2 (growth factor receptor bound protein 2)
- TRIM21 (tripartite motif containing 21)
- VCAM1 (vascular cell adhesion molecule 1)
- B2M (beta-2-microglobulin)
- YWHAH (tyrosine 3-monooxygenase/tryptophan 5-monooxygenase activation protein eta)
- CSNK2A1 (casein kinase 2 alpha 1)
- MEF2A (myocyte enhancer factor 2A)
- ELAVL1 (ELAV like RNA binding protein 1)
- YWHAQ (tyrosine 3-monooxygenase/tryptophan 5-monooxygenase activation protein theta)
- APP (amyloid beta precursor protein)
- YWHAB (tyrosine 3-monooxygenase/tryptophan 5-monooxygenase activation protein beta)
- STAT3 (signal transducer and activator of transcription 3)
- ATM (ATM serine/threonine kinase)
- STAT1 (signal transducer and activator of transcription 1)
- YWHAE (tyrosine 3-monooxygenase/tryptophan 5-monooxygenase activation protein epsilon)
- MEF2D (myocyte enhancer factor 2D)
- BRCA1 (BRCA1 DNA repair associated)
- YWHAZ (tyrosine 3-monooxygenase/tryptophan 5-monooxygenase activation protein zeta)
- MEF2C (myocyte enhancer factor 2C)
- YWHAG (tyrosine 3-monooxygenase/tryptophan 5-monooxygenase activation protein gamma)
- SRC (SRC proto-oncogene, non-receptor tyrosine kinase)
- FN1 (fibronectin 1)
